ovarian hyperstimulation syndrome
Homo sapiens, Harmonizome dataset DISEASES Text-mining Gene-Disease Association Evidence Scores

OMIM mapping confirmed by DO. [SN]. (Human Disease Ontology, DOID_5425)

Set type: disease
Association: gene-disease associations from automated text-mining of biomedical literature
Measurement: association by text-mining

Genes (57):
- GNRH1 (gonadotropin releasing hormone 1)
- FSHR (follicle stimulating hormone receptor)
- ALB (albumin)
- RHCG (Rh family C glycoprotein)
- AMH (anti-Mullerian hormone)
- LHCGR (luteinizing hormone/choriogonadotropin receptor)
- GPHRA (golgi pH regulator A)
- GPHRB (golgi pH regulator B)
- REN (renin)
- VEGFA (vascular endothelial growth factor A)
- CDH5 (cadherin 5)
- BMP15 (bone morphogenetic protein 15)
- F5 (coagulation factor V)
- AMFR (autocrine motility factor receptor)
- FLT1 (fms related receptor tyrosine kinase 1)
- PROK1 (prokineticin 1)
- AVP (arginine vasopressin)
- CLDN5 (claudin 5)
- KDR (kinase insert domain receptor)
- KAT2A (lysine acetyltransferase 2A)
- DACT2 (dishevelled binding antagonist of beta catenin 2)
- MCM8 (minichromosome maintenance 8 homologous recombination repair factor)
- DUSP12 (dual specificity phosphatase 12)
- SERPINC1 (serpin family C member 1)
- PNP (purine nucleoside phosphorylase)
- IL6 (interleukin 6)
- CDC5L (cell division cycle 5 like)
- INS (insulin)
- F2 (coagulation factor II, thrombin)
- NPPA (natriuretic peptide A)
- ANG (angiogenin)
- RNF19B (ring finger protein 19B)
- STAR (steroidogenic acute regulatory protein)
- FABP9 (fatty acid binding protein 9)
- SHBG (sex hormone binding globulin)
- SERPINF2 (serpin family F member 2)
- TTC34 (tetratricopeptide repeat domain 34)
- ANGPT2 (angiopoietin 2)
- VWF (von Willebrand factor)
- ANGPT1 (angiopoietin 1)
- TFPI (tissue factor pathway inhibitor)
- TMEM245 (transmembrane protein 245)
- FSHB (follicle stimulating hormone subunit beta)
- TRPC6 (transient receptor potential cation channel subfamily C member 6)
- IL2 (interleukin 2)
- PROS1 (protein S)
- LPAR2 (lysophosphatidic acid receptor 2)
- MTHFR (methylenetetrahydrofolate reductase)
- CXCL8 (C-X-C motif chemokine ligand 8)
- ZNF436 (zinc finger protein 436)
- MST1 (macrophage stimulating 1)
- THEM5 (thioesterase superfamily member 5)
- ACE (angiotensin I converting enzyme)
- F3 (coagulation factor III, tissue factor)
- CACNA1F (calcium voltage-gated channel subunit alpha1 F)
- ABO (ABO, alpha 1-3-N-acetylgalactosaminyltransferase and alpha 1-3-galactosyltransferase)
- IL1B (interleukin 1 beta)
